Organism: Homo sapiens
Source: miEAA, GO Annotations indirect mature (part 2 of 2)

microRNAs, continued:
hsa-miR-622, hsa-miR-7854-3p, hsa-miR-483-5p, hsa-miR-6826-5p, hsa-miR-548aq-5p, hsa-let-7f-1-3p, hsa-miR-4670-3p, hsa-miR-651-5p, hsa-miR-4329, hsa-miR-4453, hsa-miR-194-5p, hsa-miR-129-5p, hsa-miR-487a-5p, hsa-miR-499b-5p, hsa-miR-5690, hsa-miR-3941, hsa-miR-3118, hsa-miR-6790-3p, hsa-miR-4306, hsa-miR-4302, hsa-miR-608, hsa-miR-3117-5p, hsa-miR-1238-5p, hsa-miR-3194-3p, hsa-miR-4789-5p,
hsa-miR-3914, hsa-miR-6871-3p, hsa-miR-299-5p, hsa-miR-4437, hsa-miR-943, hsa-miR-519d-3p, hsa-miR-6777-5p, hsa-miR-6134, hsa-miR-3928-3p, hsa-miR-2115-5p, hsa-miR-4517, hsa-miR-2276-3p, hsa-miR-4632-3p, hsa-miR-4540, hsa-miR-8059, hsa-miR-613, hsa-miR-524-5p, hsa-miR-4693-3p, hsa-miR-3169, hsa-miR-1324, hsa-miR-711, hsa-miR-6862-3p, hsa-miR-4732-5p, hsa-miR-28-5p, hsa-miR-450b-3p,
hsa-miR-4317, hsa-miR-6512-3p, hsa-miR-2277-5p, hsa-miR-3178, hsa-miR-4652-3p, hsa-miR-3689b-3p, hsa-miR-6818-5p, hsa-miR-297, hsa-miR-215-3p, hsa-miR-4772-3p, hsa-miR-4800-5p, hsa-miR-6779-5p, hsa-miR-367-5p, hsa-miR-921, hsa-miR-646, hsa-miR-4291, hsa-miR-3064-5p, hsa-miR-26a-1-3p, hsa-miR-3170, hsa-miR-4528, hsa-miR-5010-5p, hsa-miR-4727-3p, hsa-miR-98-3p, hsa-miR-8083, hsa-miR-4743-5p,
hsa-miR-597-3p, hsa-miR-95-3p, hsa-miR-520a-3p, hsa-miR-1224-5p, hsa-miR-584-3p, hsa-miR-1909-5p, hsa-miR-4768-5p, hsa-miR-5694, hsa-miR-30b-3p, hsa-miR-548k, hsa-miR-519c-5p, hsa-miR-1911-3p, hsa-miR-615-5p, hsa-miR-3162-5p, hsa-miR-548u, hsa-miR-6871-5p, hsa-miR-5094, hsa-miR-1225-5p, hsa-miR-3689c, hsa-miR-149-3p, hsa-miR-4451, hsa-miR-1273h-3p, hsa-miR-6846-5p, hsa-miR-664b-3p, hsa-miR-361-5p,
hsa-miR-23c, hsa-miR-3179, hsa-miR-4695-5p, hsa-miR-1233-5p, hsa-miR-564, hsa-miR-3180, hsa-miR-363-3p, hsa-miR-600, hsa-miR-127-5p, hsa-miR-520g-3p, hsa-miR-6769a-5p, hsa-miR-6085, hsa-miR-552-3p, hsa-miR-759, hsa-miR-4712-5p, hsa-miR-7849-3p, hsa-miR-135b-5p, hsa-miR-3126-5p, hsa-miR-6508-5p, hsa-miR-1185-2-3p, hsa-miR-6776-5p, hsa-miR-4268, hsa-miR-1246, hsa-miR-6768-5p, hsa-miR-5579-5p,
hsa-miR-5000-5p, hsa-miR-7114-5p, hsa-miR-6855-5p, hsa-miR-488-3p, hsa-miR-4418, hsa-miR-5093, hsa-miR-766-3p, hsa-miR-580-5p, hsa-miR-4803, hsa-miR-4295, hsa-miR-5002-5p, hsa-miR-4436b-3p, hsa-miR-5090, hsa-miR-194-3p, hsa-miR-4270, hsa-miR-5089-3p, hsa-miR-4776-3p, hsa-miR-505-5p, hsa-miR-145-3p, hsa-miR-6894-5p, hsa-miR-6794-3p, hsa-miR-765, hsa-miR-650, hsa-miR-30d-3p, hsa-miR-6505-5p,
hsa-miR-495-5p, hsa-miR-3652, hsa-miR-4681, hsa-miR-6090, hsa-miR-548as-3p, hsa-miR-4709-5p, hsa-miR-3166, hsa-miR-532-5p, hsa-miR-141-5p, hsa-miR-3973, hsa-miR-300, hsa-miR-769-5p, hsa-miR-6735-5p, hsa-miR-6876-5p, hsa-miR-4536-5p, hsa-miR-25-3p, hsa-miR-124-3p, hsa-miR-5186, hsa-miR-873-3p, hsa-miR-129-2-3p, hsa-miR-6718-5p, hsa-let-7g-5p, hsa-miR-623, hsa-miR-3614-5p, hsa-miR-7847-3p,
hsa-miR-504-5p, hsa-miR-875-3p, hsa-miR-3911, hsa-miR-185-3p, hsa-miR-6809-3p, hsa-miR-5701, hsa-miR-4776-5p, hsa-miR-4678, hsa-miR-10b-3p, hsa-miR-3200-5p, hsa-miR-6770-5p, hsa-miR-3121-3p, hsa-miR-4450, hsa-miR-203a-5p, hsa-miR-548av-5p, hsa-miR-6511b-5p, hsa-miR-3175, hsa-miR-4468, hsa-miR-4294, hsa-miR-203b-5p, hsa-miR-520c-5p, hsa-miR-3606-5p, hsa-miR-607, hsa-miR-550a-3p, hsa-miR-6507-5p,
hsa-miR-7154-5p, hsa-miR-575, hsa-miR-8089, hsa-miR-559, hsa-miR-512-5p, hsa-miR-4700-3p, hsa-miR-6885-3p, hsa-miR-3176, hsa-miR-3937, hsa-miR-4499, hsa-miR-4738-3p, hsa-miR-4750-5p, hsa-miR-4328, hsa-miR-7112-3p, hsa-miR-6875-5p, hsa-miR-3620-5p, hsa-miR-4748, hsa-miR-15a-3p, hsa-miR-6865-5p, hsa-miR-708-3p, hsa-miR-4711-3p, hsa-miR-4692, hsa-miR-6511b-3p, hsa-miR-501-5p, hsa-miR-106b-5p,
hsa-miR-520d-3p, hsa-miR-6859-5p, hsa-miR-558, hsa-miR-202-3p, hsa-miR-4460, hsa-miR-1266-3p, hsa-miR-152-3p, hsa-miR-4447, hsa-miR-216a-3p, hsa-miR-657, hsa-miR-4780, hsa-miR-2113, hsa-miR-8071, hsa-miR-4481, hsa-miR-572, hsa-miR-222-3p, hsa-miR-151a-3p, hsa-miR-5689, hsa-miR-5683, hsa-miR-6882-3p, hsa-miR-26b-3p, hsa-miR-7977, hsa-miR-6866-5p, hsa-miR-6127, hsa-miR-3138,
hsa-miR-6829-5p, hsa-miR-4761-5p, hsa-miR-3139, hsa-miR-1229-3p, hsa-miR-1322, hsa-miR-4479, hsa-miR-6889-5p, hsa-miR-188-5p, hsa-miR-619-5p, hsa-miR-1258, hsa-miR-182-5p, hsa-miR-548ay-5p, hsa-miR-6771-3p, hsa-miR-409-5p, hsa-miR-4310, hsa-miR-20a-5p, hsa-miR-138-5p, hsa-miR-4316, hsa-miR-1180-5p, hsa-miR-933, hsa-miR-2116-3p, hsa-miR-3123, hsa-miR-6132, hsa-miR-6509-3p, hsa-miR-1185-5p,
hsa-miR-1229-5p, hsa-miR-6856-5p, hsa-miR-4507, hsa-miR-515-3p, hsa-miR-4457, hsa-miR-574-5p, hsa-miR-593-5p, hsa-miR-132-5p, hsa-miR-376c-3p, hsa-miR-1197, hsa-miR-1539, hsa-miR-6769b-5p, hsa-miR-1827, hsa-miR-4505, hsa-miR-548at-5p, hsa-miR-346, hsa-miR-7855-5p, hsa-miR-4701-5p, hsa-miR-6745, hsa-miR-4276, hsa-miR-3200-3p, hsa-miR-191-5p, hsa-miR-27b-5p, hsa-miR-3690, hsa-miR-4441,
hsa-miR-3140-3p, hsa-miR-4718, hsa-miR-6895-3p, hsa-miR-6089, hsa-miR-6761-3p, hsa-miR-548ah-5p, hsa-miR-2861, hsa-miR-548ba, hsa-miR-7108-5p, hsa-miR-4503, hsa-miR-3935, hsa-miR-22-3p, hsa-miR-8485, hsa-miR-642b-3p, hsa-miR-4781-3p, hsa-miR-5582-3p, hsa-miR-6502-3p, hsa-miR-8068, hsa-miR-1238-3p, hsa-miR-3681-5p, hsa-miR-5001-3p, hsa-miR-3918, hsa-miR-196b-5p, hsa-miR-6738-5p, hsa-miR-889-5p,
hsa-miR-5696, hsa-miR-183-3p, hsa-miR-3940-5p, hsa-miR-891a-3p, hsa-miR-1257, hsa-miR-4742-3p, hsa-miR-374b-3p, hsa-miR-20b-3p, hsa-miR-5004-5p, hsa-miR-432-5p, hsa-miR-421, hsa-miR-4632-5p, hsa-miR-3191-5p, hsa-miR-6764-3p, hsa-miR-642a-5p, hsa-miR-6761-5p, hsa-miR-3925-5p, hsa-miR-3192-5p, hsa-miR-4251, hsa-miR-3116, hsa-miR-590-5p, hsa-miR-1226-5p, hsa-miR-500b-5p, hsa-miR-32-3p, hsa-miR-217-5p,
hsa-miR-3124-3p, hsa-miR-423-3p, hsa-miR-562, hsa-miR-3194-5p, hsa-miR-4301, hsa-miR-488-5p, hsa-miR-1298-3p, hsa-miR-8084, hsa-miR-4668-5p, hsa-miR-6838-5p, hsa-miR-592, hsa-miR-6777-3p, hsa-miR-3927-5p, hsa-miR-6762-5p, hsa-miR-4689, hsa-miR-652-3p, hsa-miR-3663-3p, hsa-miR-4473, hsa-miR-663b, hsa-miR-4691-5p, hsa-miR-548ap-3p, hsa-miR-6504-3p, hsa-miR-374a-3p, hsa-miR-4786-3p, hsa-miR-4795-5p,
hsa-miR-656-3p, hsa-miR-6068, hsa-miR-581, hsa-miR-6763-5p, hsa-miR-4657, hsa-miR-668-3p, hsa-miR-24-1-5p, hsa-miR-7703, hsa-miR-424-5p, hsa-miR-211-5p, hsa-miR-8077, hsa-miR-5196-5p, hsa-miR-5047, hsa-miR-4647, hsa-miR-518d-5p, hsa-miR-6513-3p, hsa-miR-6848-5p, hsa-miR-449c-5p, hsa-miR-196a-3p, hsa-miR-548h-5p, hsa-miR-1914-5p, hsa-miR-656-5p, hsa-miR-3529-5p, hsa-miR-1296-5p, hsa-miR-552-5p,
hsa-miR-6824-5p, hsa-miR-496, hsa-miR-224-3p, hsa-miR-548ay-3p, hsa-miR-6876-3p, hsa-miR-221-5p, hsa-miR-3916, hsa-miR-629-3p, hsa-miR-193a-3p, hsa-miR-5002-3p, hsa-miR-4471, hsa-miR-5001-5p, hsa-miR-27a-3p, hsa-miR-5589-3p, hsa-miR-8082, hsa-miR-2114-3p, hsa-miR-31-5p, hsa-miR-2467-5p, hsa-miR-548a-3p, hsa-miR-6865-3p, hsa-miR-486-5p, hsa-miR-4513, hsa-miR-5197-3p, hsa-miR-379-3p, hsa-miR-4744,
hsa-miR-26b-5p, hsa-miR-212-5p, hsa-miR-198, hsa-miR-30c-2-3p, hsa-miR-6894-3p, hsa-miR-5703, hsa-miR-551b-5p, hsa-miR-5585-3p, hsa-miR-548e-3p, hsa-miR-200b-5p, hsa-miR-6864-5p, hsa-miR-6812-5p, hsa-miR-5196-3p, hsa-miR-6499-3p, hsa-miR-101-5p, hsa-miR-411-5p, hsa-miR-5589-5p, hsa-miR-663a, hsa-miR-6732-5p, hsa-miR-4735-5p, hsa-miR-3692-3p, hsa-miR-518a-3p, hsa-miR-3658, hsa-miR-152-5p, hsa-miR-3180-5p,
hsa-miR-4714-5p, hsa-miR-4704-5p, hsa-miR-6799-3p, hsa-miR-4804-3p, hsa-miR-548am-5p, hsa-miR-100-5p, hsa-miR-661, hsa-miR-107, hsa-miR-3664-5p, hsa-miR-4423-5p, hsa-miR-7109-3p, hsa-miR-4458, hsa-miR-221-3p, hsa-miR-4467, hsa-miR-8063, hsa-miR-1302, hsa-miR-6807-3p, hsa-miR-3978, hsa-miR-8072, hsa-miR-4446-3p, hsa-miR-4716-5p, hsa-miR-6798-5p, hsa-miR-4728-3p, hsa-miR-3909, hsa-miR-4290,
hsa-miR-5571-3p, hsa-miR-1193, hsa-miR-539-5p, hsa-miR-4795-3p, hsa-miR-6124, hsa-miR-3944-5p, hsa-miR-3065-5p, hsa-miR-6823-3p, hsa-miR-6809-5p, hsa-miR-3680-5p, hsa-miR-6833-3p, hsa-miR-5195-5p, hsa-miR-18a-5p, hsa-miR-6750-5p, hsa-miR-323a-3p, hsa-miR-490-5p, hsa-miR-3682-3p, hsa-miR-5190, hsa-miR-887-3p, hsa-miR-27a-5p, hsa-miR-4709-3p, hsa-miR-15b-5p, hsa-miR-576-3p, hsa-miR-3691-5p, hsa-miR-606,
hsa-miR-6727-3p, hsa-miR-19a-5p, hsa-miR-6845-3p, hsa-miR-628-5p, hsa-miR-1248, hsa-miR-4666a-3p, hsa-miR-4787-3p, hsa-miR-4423-3p, hsa-miR-6732-3p, hsa-let-7c-3p, hsa-miR-1909-3p, hsa-miR-6729-3p, hsa-miR-6822-5p, hsa-miR-3929, hsa-miR-3143, hsa-miR-4259, hsa-miR-532-3p, hsa-miR-4266, hsa-miR-4779, hsa-miR-3156-3p, hsa-miR-6769b-3p, hsa-miR-3165, hsa-miR-3686, hsa-miR-6774-5p, hsa-miR-23a-3p,
hsa-miR-6890-5p, hsa-miR-214-3p, hsa-miR-892c-3p, hsa-miR-320b, hsa-miR-6733-3p, hsa-miR-6773-5p, hsa-miR-4255, hsa-miR-5100, hsa-miR-1323, hsa-miR-16-2-3p, hsa-miR-510-5p, hsa-miR-6795-3p, hsa-miR-4529-5p, hsa-miR-503-5p, hsa-miR-6771-5p, hsa-miR-548o-5p, hsa-miR-219b-3p, hsa-miR-892c-5p, hsa-miR-371a-3p, hsa-miR-4746-3p, hsa-miR-6776-3p, hsa-miR-545-5p, hsa-miR-96-3p, hsa-miR-4749-3p, hsa-miR-4662a-5p,
hsa-miR-373-5p, hsa-miR-5192, hsa-miR-4667-5p, hsa-miR-1913, hsa-miR-6760-5p, hsa-miR-548w, hsa-miR-5584-5p, hsa-miR-96-5p, hsa-miR-6510-5p, hsa-miR-15a-5p, hsa-miR-625-3p, hsa-miR-548h-3p, hsa-miR-1245b-3p, hsa-miR-19b-3p, hsa-miR-449a, hsa-miR-3922-3p, hsa-miR-6076, hsa-miR-4723-5p, hsa-miR-936, hsa-miR-3689d, hsa-miR-889-3p, hsa-miR-34c-5p, hsa-miR-4636, hsa-miR-548az-3p, hsa-miR-5006-3p,
hsa-miR-3159, hsa-miR-1288-3p, hsa-miR-6868-5p, hsa-miR-616-5p, hsa-miR-370-3p, hsa-miR-8069, hsa-miR-6798-3p, hsa-miR-519a-3p, hsa-miR-6796-5p, hsa-miR-6738-3p, hsa-miR-7151-3p, hsa-miR-6803-3p, hsa-miR-4725-5p, hsa-miR-6880-5p, hsa-miR-370-5p, hsa-miR-7162-3p, hsa-miR-548at-3p, hsa-miR-6891-3p, hsa-miR-4716-3p, hsa-miR-548l, hsa-miR-30d-5p, hsa-miR-1206, hsa-miR-3074-3p, hsa-miR-498-5p, hsa-miR-662,
hsa-miR-5688, hsa-miR-522-3p, hsa-miR-6782-3p, hsa-miR-548p, hsa-miR-1236-3p, hsa-miR-4644, hsa-miR-1266-5p, hsa-miR-4312, hsa-miR-376c-5p, hsa-miR-411-3p, hsa-miR-582-3p, hsa-miR-6877-5p, hsa-miR-4307, hsa-miR-4667-3p, hsa-miR-103a-3p, hsa-miR-184, hsa-miR-615-3p, hsa-miR-550b-2-5p, hsa-miR-92b-3p, hsa-miR-671-5p, hsa-miR-506-3p, hsa-miR-942-3p, hsa-miR-676-5p, hsa-miR-7106-5p, hsa-miR-518f-5p,
hsa-miR-3960, hsa-miR-3191-3p, hsa-miR-489-3p, hsa-miR-593-3p, hsa-miR-6806-3p, hsa-miR-4254, hsa-miR-3660, hsa-miR-548ak, hsa-let-7c-5p, hsa-miR-4495, hsa-miR-6754-3p, hsa-miR-6133, hsa-miR-3141, hsa-miR-3672, hsa-miR-4482-3p, hsa-miR-937-5p, hsa-miR-944, hsa-miR-6803-5p, hsa-miR-6748-5p, hsa-miR-302b-5p, hsa-miR-208a-3p, hsa-miR-6804-3p, hsa-miR-570-3p, hsa-miR-1299, hsa-miR-3943,
hsa-miR-6758-5p, hsa-miR-6884-5p, hsa-miR-383-5p, hsa-miR-7160-5p, hsa-miR-1297, hsa-miR-6806-5p, hsa-miR-6887-5p, hsa-miR-6801-3p, hsa-miR-4436a, hsa-miR-4731-5p, hsa-miR-4527, hsa-miR-320d, hsa-miR-502-5p, hsa-miR-5187-3p, hsa-miR-4693-5p, hsa-miR-4783-5p, hsa-miR-941, hsa-miR-196a-5p, hsa-miR-122b-5p, hsa-miR-342-3p, hsa-miR-302b-3p, hsa-miR-188-3p, hsa-miR-339-3p, hsa-miR-5003-3p, hsa-miR-744-5p,
hsa-miR-6881-3p, hsa-miR-6782-5p, hsa-miR-6500-5p, hsa-miR-4717-5p, hsa-miR-605-3p, hsa-miR-4488, hsa-miR-6749-5p, hsa-miR-590-3p, hsa-miR-6815-3p, hsa-miR-4514, hsa-miR-877-5p, hsa-miR-6847-3p, hsa-miR-522-5p, hsa-miR-4653-5p, hsa-miR-8080, hsa-miR-367-3p, hsa-miR-3133, hsa-miR-3184-3p, hsa-miR-621, hsa-miR-3064-3p, hsa-miR-3691-3p, hsa-miR-4260, hsa-miR-1260a, hsa-miR-3160-5p, hsa-miR-6794-5p,
hsa-miR-211-3p, hsa-miR-301b-3p, hsa-miR-885-3p, hsa-miR-6126, hsa-miR-568, hsa-miR-150-5p, hsa-miR-6715b-3p, hsa-miR-6790-5p, hsa-miR-6870-3p, hsa-miR-4685-3p, hsa-miR-527, hsa-miR-125a-5p, hsa-miR-4650-5p, hsa-miR-6854-5p, hsa-miR-133b, hsa-miR-4786-5p, hsa-miR-4525, hsa-miR-106b-3p, hsa-miR-137-3p, hsa-miR-4455, hsa-miR-573, hsa-miR-4687-5p, hsa-miR-4446-5p, hsa-miR-155-3p, hsa-miR-9500,
hsa-miR-518d-3p, hsa-miR-543, hsa-miR-3183, hsa-miR-6887-3p, hsa-miR-23b-5p, hsa-miR-4652-5p, hsa-miR-2467-3p, hsa-miR-1972, hsa-miR-2355-5p, hsa-miR-4710, hsa-miR-631, hsa-miR-548d-5p, hsa-miR-148b-3p, hsa-miR-4802-3p, hsa-miR-6872-5p, hsa-miR-548ag, hsa-miR-30c-1-3p, hsa-miR-548a-5p, hsa-miR-3651, hsa-miR-3189-5p, hsa-miR-2278, hsa-miR-4509, hsa-miR-3612, hsa-miR-1180-3p, hsa-miR-6792-5p,
hsa-miR-145-5p, hsa-miR-939-3p, hsa-miR-6751-3p, hsa-miR-1252-3p, hsa-miR-302d-5p, hsa-miR-6859-3p, hsa-miR-1249-5p, hsa-miR-525-3p, hsa-miR-4278, hsa-miR-6760-3p, hsa-miR-5682, hsa-miR-494-5p, hsa-miR-6816-3p, hsa-miR-7158-3p, hsa-miR-6855-3p, hsa-miR-4999-3p, hsa-miR-5697, hsa-miR-4756-5p, hsa-miR-561-3p, hsa-miR-302d-3p, hsa-miR-3125, hsa-miR-1247-3p, hsa-miR-302f, hsa-let-7b-3p, hsa-miR-4326,
hsa-miR-6823-5p, hsa-miR-432-3p, hsa-miR-6832-3p, hsa-miR-758-5p, hsa-miR-4433b-3p, hsa-miR-1915-3p, hsa-miR-2277-3p, hsa-miR-4771, hsa-miR-4666a-5p, hsa-miR-204-5p, hsa-miR-6849-3p, hsa-miR-371a-5p, hsa-miR-8085, hsa-miR-4477b, hsa-miR-1237-3p, hsa-miR-7113-5p, hsa-miR-6820-5p, hsa-miR-548ao-3p, hsa-miR-4650-3p, hsa-miR-6073, hsa-miR-6811-3p, hsa-miR-148b-5p, hsa-miR-449b-3p, hsa-miR-571, hsa-miR-16-5p,
hsa-miR-3187-5p, hsa-miR-922, hsa-miR-548ab, hsa-miR-4755-3p, hsa-miR-6715b-5p, hsa-miR-3689a-3p, hsa-miR-4269, hsa-miR-3913-5p, hsa-miR-135a-3p, hsa-miR-32-5p, hsa-miR-1296-3p, hsa-miR-7156-3p, hsa-miR-485-3p, hsa-miR-7111-3p, hsa-miR-3646, hsa-miR-8062, hsa-miR-181b-5p, hsa-miR-4434, hsa-miR-4436b-5p, hsa-miR-17-3p, hsa-miR-542-5p, hsa-miR-5587-3p, hsa-miR-500a-5p, hsa-miR-567, hsa-miR-377-5p,
hsa-miR-383-3p, hsa-miR-374a-5p, hsa-miR-4511, hsa-miR-7853-5p, hsa-miR-4641, hsa-miR-6805-5p, hsa-miR-6847-5p, hsa-miR-186-5p, hsa-miR-23a-5p, hsa-miR-7161-3p, hsa-miR-130a-5p, hsa-miR-4659b-3p, hsa-miR-5194, hsa-miR-34b-5p, hsa-miR-302c-3p, hsa-miR-429, hsa-miR-4671-3p, hsa-miR-6515-3p, hsa-miR-519a-5p, hsa-miR-3158-3p, hsa-miR-6759-3p, hsa-miR-140-3p, hsa-miR-664b-5p, hsa-miR-4494, hsa-miR-4648,
hsa-miR-22-5p, hsa-miR-185-5p, hsa-let-7a-3p, hsa-miR-3119, hsa-miR-328-3p, hsa-miR-625-5p, hsa-miR-6874-3p, hsa-miR-4428, hsa-miR-6843-3p, hsa-miR-675-5p, hsa-miR-296-5p, hsa-miR-6808-5p, hsa-miR-6824-3p, hsa-miR-4680-3p, hsa-miR-517-5p, hsa-miR-9-3p, hsa-miR-4653-3p, hsa-miR-6893-5p, hsa-miR-548ar-3p, hsa-miR-6502-5p, hsa-miR-4768-3p, hsa-miR-5009-3p, hsa-miR-4724-5p, hsa-miR-216b-5p, hsa-miR-574-3p,
hsa-miR-4766-5p, hsa-miR-3675-5p, hsa-miR-3184-5p, hsa-miR-1825, hsa-miR-320c, hsa-miR-449c-3p, hsa-miR-518e-5p, hsa-miR-4524b-5p, hsa-miR-556-5p, hsa-miR-190a-3p, hsa-miR-548i, hsa-miR-3190-5p, hsa-miR-329-3p, hsa-miR-3622b-3p, hsa-miR-4442, hsa-miR-3622a-5p, hsa-miR-525-5p, hsa-miR-4646-5p, hsa-miR-4797-5p, hsa-miR-200c-5p, hsa-miR-500b-3p, hsa-miR-3132, hsa-miR-4726-3p, hsa-miR-7153-3p, hsa-miR-1268a,
hsa-miR-3202, hsa-miR-548ae-3p, hsa-let-7a-2-3p, hsa-miR-484, hsa-miR-603, hsa-miR-1537-5p, hsa-miR-1260b, hsa-miR-1236-5p, hsa-miR-3912-5p, hsa-miR-4489, hsa-miR-376b-3p, hsa-miR-4470, hsa-miR-4433a-3p, hsa-miR-1244, hsa-miR-33b-3p, hsa-miR-6075, hsa-miR-30e-5p, hsa-miR-378a-5p, hsa-miR-4493, hsa-miR-3135b, hsa-miR-3926, hsa-miR-4793-3p, hsa-miR-767-5p, hsa-miR-6830-3p, hsa-miR-4469,
hsa-miR-1306-5p, hsa-miR-4462, hsa-miR-1178-3p, hsa-miR-4427, hsa-miR-410-3p, hsa-miR-6753-3p, hsa-miR-1273h-5p, hsa-miR-4651, hsa-miR-4526, hsa-miR-4490, hsa-miR-935, hsa-miR-513c-5p, hsa-miR-205-5p, hsa-miR-4258, hsa-miR-5581-3p, hsa-miR-4445-3p, hsa-miR-193b-3p, hsa-miR-4774-3p, hsa-miR-520h, hsa-miR-34a-3p, hsa-miR-6759-5p, hsa-miR-548b-3p, hsa-miR-6827-5p, hsa-miR-4769-5p, hsa-miR-379-5p,
hsa-miR-24-2-5p, hsa-miR-1-5p, hsa-miR-17-5p, hsa-miR-6740-3p, hsa-miR-128-1-5p, hsa-miR-204-3p, hsa-miR-3679-5p, hsa-miR-298, hsa-miR-4645-5p, hsa-miR-4733-5p, hsa-miR-3976, hsa-miR-7-5p, hsa-miR-6799-5p, hsa-miR-664a-5p, hsa-miR-6861-5p, hsa-miR-1228-5p, hsa-miR-10a-5p, hsa-miR-4773, hsa-miR-143-5p, hsa-miR-150-3p, hsa-miR-3925-3p, hsa-miR-624-5p, hsa-miR-6765-5p, hsa-miR-223-3p, hsa-miR-1253,
hsa-miR-153-3p, hsa-miR-642b-5p, hsa-miR-376a-3p, hsa-miR-1281, hsa-miR-210-5p, hsa-miR-4633-3p, hsa-miR-6787-3p, hsa-miR-6857-5p, hsa-miR-4757-5p, hsa-miR-7162-5p, hsa-miR-670-5p, hsa-miR-548aj-5p, hsa-miR-6825-5p, hsa-miR-93-3p, hsa-miR-4649-3p, hsa-miR-3144-5p, hsa-miR-4267, hsa-miR-1267, hsa-miR-548s, hsa-miR-362-5p, hsa-miR-197-3p, hsa-miR-511-5p, hsa-miR-6866-3p, hsa-miR-301b-5p, hsa-miR-627-5p,
hsa-miR-4661-3p, hsa-miR-4475, hsa-miR-6878-5p, hsa-miR-548b-5p, hsa-miR-664a-3p, hsa-miR-1910-5p, hsa-miR-520e-3p, hsa-miR-576-5p, hsa-miR-219a-5p, hsa-miR-6839-5p, hsa-miR-106a-5p, hsa-miR-3688-3p, hsa-miR-6775-5p, hsa-miR-6852-3p, hsa-miR-495-3p, hsa-miR-1185-1-3p, hsa-miR-6835-5p, hsa-miR-640, hsa-miR-6765-3p, hsa-miR-7159-5p, hsa-miR-3613-3p, hsa-miR-216a-5p, hsa-miR-1321, hsa-miR-6500-3p, hsa-miR-6834-5p,
hsa-miR-4725-3p, hsa-miR-6882-5p, hsa-miR-802, hsa-miR-4433a-5p, hsa-miR-3148, hsa-miR-324-3p, hsa-miR-6879-5p, hsa-miR-3663-5p, hsa-miR-5571-5p, hsa-miR-1290, hsa-miR-4694-3p, hsa-miR-328-5p, hsa-miR-380-3p, hsa-miR-25-5p, hsa-miR-6785-5p, hsa-miR-6849-5p, hsa-miR-4690-3p, hsa-miR-330-3p, hsa-miR-3145-5p, hsa-miR-431-3p, hsa-miR-5590-5p, hsa-miR-6811-5p, hsa-miR-5787, hsa-miR-4781-5p, hsa-miR-614,
hsa-miR-1293, hsa-miR-548am-3p, hsa-miR-548m

microRNA set: ubiquitin protein ligase binding (GO:0031625)
